intercalarium
Danio rerio, ZFIN single-gene phenotypes, by affected structure or process

Third Weberian ossicle. The intercalarium is a Y- or T-shaped modification of neural arch 2 in which an anteriolateral process (the manubrium) is embedded in the interossicular ligament; other parts include the ascending and articulating processes.

Identifier: ZFA:0000525
Parent terms: is a neural arch; part of Weberian ossicle; part of vertebra 2
Aspect: zebrafish anatomy

Genes whose perturbation gives this phenotype (2):
- chd7 (chromodomain helicase DNA binding protein 7): (decreased size) chd7<iaf17/iaf17> ZDB-PUB-240314-5; (decreased thickness) chd7<iaf17/iaf17> ZDB-PUB-240314-5
- fgfr3 (fibroblast growth factor receptor 3): (ossification delayed) fgfr3<zf3388/zf3388> (AB) ZDB-PUB-200710-20; (morphology) fgfr3<zf3388/zf3388> (AB) ZDB-PUB-200710-20; (poorly ossified) fgfr3<zf3388/zf3388> (AB) ZDB-PUB-200710-20; 3 more
